# hdac2

Organism: Homo sapiens
Source: Harmonizome dataset GeneRIF Biological Term Annotations
Set type: biological term
Association: gene-biological term associations from literature-supported statements describing functions of genes
Measurement: association by literature curation

histone deacetylase 2. This gene product belongs to the histone deacetylase family. Histone deacetylases act via the formation of large multiprotein complexes, and are responsible for the deacetylation of lysine residues at the N-terminal regions of core histones (H2A, H2B, H3 and H4). This protein forms transcriptional repressor complexes by associating with many different proteins, including YY1, a mammalian zinc-finger transcription factor. Thus, it plays an important role in transcriptional regulation, cell cycle progression and developmental events. Alternative splicing results in multiple transcript variants. [provided by RefSeq, Apr 2010] (NCBI Entrez Gene Database, 3066)

Genes (61):
- APAF1 (apoptotic peptidase activating factor 1)
- ARG2 (arginase 2)
- ATM (ATM serine/threonine kinase)
- AXIN1 (axin 1)
- BCL11B (BCL11 transcription factor B)
- CBX7 (chromobox 7)
- CDH1 (cadherin 1)
- CDKN2A (cyclin dependent kinase inhibitor 2A)
- CFTR (CF transmembrane conductance regulator)
- CIITA (class II major histocompatibility complex transactivator)
- CLDN1 (claudin 1)
- CSNK2A1 (casein kinase 2 alpha 1)
- DDX53 (DEAD-box helicase 53)
- DELEC1 (deleted in esophageal cancer 1)
- EGFR (epidermal growth factor receptor)
- EIF4E (eukaryotic translation initiation factor 4E)
- ESR1 (estrogen receptor 1)
- HDAC1 (histone deacetylase 1)
- HDAC2 (histone deacetylase 2)
- HDAC3 (histone deacetylase 3)
- HDAC4 (histone deacetylase 4)
- HDAC5 (histone deacetylase 5)
- HDAC7 (histone deacetylase 7)
- HDAC8 (histone deacetylase 8)
- HIF1A (hypoxia inducible factor 1 subunit alpha)
- HLCS (holocarboxylase synthetase)
- HPGD (15-hydroxyprostaglandin dehydrogenase)
- HUWE1 (HECT, UBA and WWE domain containing E3 ubiquitin protein ligase 1)
- IFNL3 (interferon lambda 3)
- IL17A (interleukin 17A)
- IRF9 (interferon regulatory factor 9)
- KAT2B (lysine acetyltransferase 2B)
- KDM3A (lysine demethylase 3A)
- MIR145 (microRNA 145)
- MMP2 (matrix metallopeptidase 2)
- MMP9 (matrix metallopeptidase 9)
- MTA1 (metastasis associated 1)
- MUC5AC (mucin 5AC, oligomeric mucus/gel-forming)
- MYC (MYC proto-oncogene, bHLH transcription factor)
- NCOR1 (nuclear receptor corepressor 1)
- NFE2L2 (NFE2 like bZIP transcription factor 2)
- NR3C1 (nuclear receptor subfamily 3 group C member 1)
- NR4A1 (nuclear receptor subfamily 4 group A member 1)
- PADI4 (peptidyl arginine deiminase 4)
- PELP1 (proline, glutamate and leucine rich protein 1)
- PGR (progesterone receptor)
- POMC (proopiomelanocortin)
- RELA (RELA proto-oncogene, NF-kB subunit)
- RFX5 (regulatory factor X5)
- SIN3A (SIN3 transcription regulator family member A)
- SLC22A1 (solute carrier family 22 member 1)
- SLC6A4 (solute carrier family 6 member 4)
- SMARCA4 (SWI/SNF related BAF chromatin remodeling complex subunit ATPase 4)
- SNAI1 (snail family transcriptional repressor 1)
- SP3 (Sp3 transcription factor)
- STAT3 (signal transducer and activator of transcription 3)
- SUV39H2 (SUV39H2 histone lysine methyltransferase)
- TLR4 (toll like receptor 4)
- TP53 (tumor protein p53)
- TP63 (tumor protein p63)
- TXNL1 (thioredoxin like 1)
